Gene list: motif
Species: Homo sapiens
Database: Harmonizome dataset GeneRIF Biological Term Annotations
Set type: biological term
Association: gene-biological term associations from literature-supported statements describing functions of genes
Measurement: association by literature curation

Genes (1089):
ABCA1, ABCA3, ABCB1, ABCB11, ABCC1, ABCC2, ABCG2, ABL1, ABO, ACHE, ACSL1, ACSL6, ACTN4, ADAM15, ADAM18, ADAMTS13, ADAMTS18, ADAMTS4, ADAMTS6, ADAR, ADGRA2, ADGRE2, ADGRV1, ADRA2A, ADRA2B,
ADRB2, AFDN, AGMO, AGO1, AGO2, AGPAT2, AGPAT3, AGR2, AGTR1, AGTR2, AIP, AKAP1, AKT1, ALK, ALKBH3, ALKBH7, AMOT, ANGPTL4, ANKLE1, ANKRD27, ANKS1A, ANKS1B, AP1AR, AP1G2, AP2M1,
APBA3, APBB1, APH1A, APLF, APOA1, APOBEC3A, APOBEC3F, APOBEC3G, APOE, APP, APPL1, APTX, AQP1, AQP11, AR, AREG, ARF1, ARF6, ARG1, ARHGEF11, ARHGEF7, ARID4A, ARIH1, ARK2N, ARRB2,
ASAP1, ASB2, ASH2L, ASPM, ATF1, ATF4, ATG16L1, ATG7, ATM, ATOX1, ATP1A1, ATP7B, ATR, ATXN1, ATXN7, ATXN7L3, AUH, AURKA, AVPR1B, AVPR2, AXIN1, AZU1, B3GAT3, BACE1, BAHD1,
BCAT1, BCAT2, BCL11A, BCL2, BCL2L1, BCL2L10, BCL2L11, BCL3, BECN1, BHMT, BIRC3, BLM, BNIP3, BRAF, BRCA1, BRCA2, BRIP1, BRMS1, BSG, BTRC, BUB1B, C1GALT1C1, C5AR1, CABIN1, CACNA1C,
CACNA1F, CACNB4, CALM1, CAMK2G, CASK, CASKIN1, CASP3, CASP8, CASP9, CAV1, CBL, CBS, CBX3, CBX5, CCDC88A, CCKAR, CCL13, CCL2, CCL20, CCL22, CCL3, CCL5, CCL7, CCN1, CCNA2,
CCNB1, CCNE1, CCR1, CCR2, CCR4, CCR5, CD1D, CD209, CD247, CD28, CD300C, CD33, CD3D, CD3E, CD3G, CD4, CD40, CD40LG, CD44, CD5, CD79A, CD86, CDC20, CDC37, CDC6,
CDCA5, CDH17, CDK2, CDK4, CDKN1A, CDKN1B, CDO1, CDSN, CEBPA, CEBPB, CELF1, CERT1, CETN2, CFTR, CGA, CGB3, CHCHD4, CHEK1, CHEK2, CHFR, CHRNA1, CHSY3, CHUK, CIAPIN1, CIZ1,
CKAP2, CLCN4, CLDN1, CLDN17, CLDN22, CLDN23, CLDN24, CLDN3, CLDN4, CLDN6, CLDN8, CLDN9, CLN3, CLTC, CLU, CNBP, CNGA3, CNKSR1, CNOT1, CNOT12, CNOT2, COG6, COL18A1, COL1A1, COL2A1,
COL3A1, COPS6, CPAP, CPSF6, CRP, CRTAP, CRTC2, CRYAB, CRYBG1, CSNK1G2, CSNK2A1, CSNK2A2, CSNK2B, CST7, CSTF2T, CTLA4, CTNNB1, CTSS, CUL5, CX3CL1, CX3CR1, CXCL10, CXCL12, CXCL13, CXCL16,
CXCL8, CXCR1, CXCR2, CXCR4, CXCR6, CYB561, CYBA, CYP19A1, CYP1A1, CYP1A2, CYP3A4, CYP3A7, DAB2, DACH1, DAPK3, DAXX, DCD, DCN, DCPS, DDB1, DDR1, DDX11, DEFB4A, DEK, DFFA,
DGKE, DHX36, DKK1, DLAT, DLC1, DLG1, DMBT1, DMC1, DMKN, DMPK, DNM1, DNM2, DNMT1, DPP3, DPP6, DPP9, DPY30, DRD1, DUSP6, DVL1, DVL2, E2F1, EBF1, EDNRA, EGFR,
EHD1, EIF1AX, EIF2AK2, EIF3A, EIF3B, EIF3J, EIF4B, EIF4E, EIF4EBP1, EIF4EBP2, EIF5, ELAVL1, ELK1, ELN, EMSY, ENTPD4, EP300, EP400, EPAS1, EPB41, EPHA2, EPOR, EPS15, ERBB2, ERBB4,
ERCC1, ERCC4, ERN1, ERP44, ESR1, ESR2, ETS1, F2, F2R, F2RL3, F3, F7, F8, FAAP24, FABP7, FADD, FANCI, FBP1, FBXO4, FCAR, FCER2, FCGR2A, FCGR2C, FCGR3A, FGB,
FGF1, FGF10, FGF2, FGF23, FGFR1, FGFR2, FHL3, FHOD1, FKBP1A, FKBP3, FKBP4, FMR1, FN1, FOS, FOXA2, FOXG1, FOXH1, FOXO1, FOXO3, FRS2, FURIN, FUS, FUT3, FYN, FZR1,
G6PC1, GABARAPL1, GABRG2, GALNT3, GAST, GATA1, GATA2, GBP1, GDPD2, GFAP, GFER, GGA1, GHR, GIPC1, GJA1, GJA8, GLRA1, GLRA3, GMDS, GMEB1, GMEB2, GNPTAB, GNRHR, GP1BA, GPER1,
GPIHBP1, GPN1, GPSM1, GRB2, GRK5, GRM1, GSK3B, GSTA1, GSTP1, GSTZ1, GTF2H4, GTF2I, GUCY1B1, GZMH, H1-1, H1-2, H1-3, H1-5, H19, HABP4, HAMP, HARBI1, HBB, HBG2, HBZ,
HCAR1, HCFC1, HCRTR1, HDAC4, HDAC5, HDAC7, HDAC9, HDDC3, HEMK1, HES6, HEY1, HIC1, HIF1A, HIP1, HLA-A, HLA-B, HLA-DQA1, HLA-DQB1, HLA-DRB1, HMGN2, HNF1A, HNRNPA1, HNRNPK, HOTAIR, HPSE,
HSD17B11, HSP90AA1, HSP90AB1, HSPA8, HTR2A, HTT, IAPP, ICAM1, ICAM3, ID1, IFNA1, IFNAR1, IFNGR1, IFNGR2, IGAD1, IGF1, IGF1R, IGF2, IGFBP2, IKBKG, IL12RB2, IL16, IL17A, IL1B, IL21,
IL21R, IL3, IL4, IL4R, IL6, IL6ST, INPP5D, INPPL1, INSR, IQGAP1, IRAG1, IRF1, IRS1, IRS2, IRS4, ITGA1, ITGA11, ITGA2, ITGA2B, ITGA3, ITGA5, ITGA8, ITGAV, ITGB1, ITGB3,
ITGB5, ITSN1, ITSN2, JAG1, JAK2, JUN, KARS1, KAT2A, KAT5, KCNA1, KCNA5, KCNJ1, KCNJ2, KCNK12, KCNMA1, KCNMB4, KCNN3, KCNN4, KDM5B, KEAP1, KIF5B, KIR2DL4, KISS1R, KLK11, KLK3,
KLRC1, KLRD1, KLRF1, KMT2A, KNG1, KNL1, KPNA2, KRAS, KRIT1, KRT1, KRT12, KRT16, KRT17, KRT71, KRT83, KRT9, LAPTM4B, LARP1, LARP1B, LARP6, LATS1, LATS2, LAX1, LDB3, LDLRAP1,
LEP, LEPR, LGI1, LGI4, LHCGR, LIPC, LIPG, LITAF, LNPEP, LNX1, LOX, LPL, LRAT, LRATD1, LRP1, LRP2, LRP6, LRP8, LRRK2, M6PR, MAP1LC3A, MAP2, MAP2K1, MAP3K14, MAP3K4,
MAPK1, MAPK11, MAPK3, MAPK4, MAPK8, MAPKAPK5, MAPT, MARS2, MATN3, MAVS, MBNL1, MBP, MC3R, MC4R, MCPH1, MDM2, MECP2, MED1, MEF2B, MEPE, MET, MFGE8, MIB2, MICA, MIF,
MIR17, MIR29B1, MLF1, MLH3, MLLT11, MMP14, MMP2, MMP24, MMP9, MMUT, MRC2, MSH2, MSH3, MSR1, MSX1, MT3, MTA1, MTOR, MUC3A, MVP, MYB, MYL6B, MYO1A, MYO5A, MYO6,
MYO7A, MYOC, MYOT, NAA10, NAGLU, NAIF1, NANOG, NBN, NBR1, NCAM1, NCBP2, NCF2, NCK1, NCK2, NCOA1, NCOR1, NCOR2, NCS1, NDP, NDUFA8, NDUFB7, NDUFS5, NEDD4, NEDD4L, NEIL1,
NEIL2, NEK2, NEK6, NEWENTRY, NFAT5, NFKB1, NFKBIB, NFYB, NHERF1, NHERF2, NOD1, NOD2, NOS2, NOS3, NOTCH1, NOX1, NPC1, NPDC1, NPHP1, NPM1, NPY1R, NR0B2, NR1I2, NR1I3, NR2E1,
NR2E3, NR2F1, NR2F2, NR2F6, NR3C1, NRF1, NRG1, NRG2, NSD1, NTMT1, NTRK3, NXF1, OAS1, OCLN, OCRL, ODF2, OLR1, OPRM1, ORAI1, OS9, OXTR, P2RX7, P2RY12, P2RY4, P3H1,
P4HA1, P4HB, PABPC1, PAH, PAK1, PALS1, PARN, PARP1, PAX9, PCLO, PCNA, PCOLCE, PCP2, PDCD6IP, PDE4A, PDGFRA, PDIA4, PDLIM2, PDLIM3, PDPK1, PEBP1, PELI1, PELI3, PEX19, PEX3,
PGAM5, PGAP1, PHB1, PHB2, PHETA1, PHETA2, PHF3, PHF6, PHLPP1, PIAS1, PIGF, PIGR, PIH1D1, PIK3R2, PIN1, PINK1, PIP5K1B, PKD1, PKD2, PLAAT4, PLD2, PLEKHO1, PLK1, PLN, PLXNB1,
PML, PNKP, POLA1, POLD3, POLDIP3, POLH, POU2F1, PPARA, PPARG, PPARGC1A, PPIA, PPIB, PPP1CA, PPP1CC, PPP1R12A, PPP1R13B, PPP1R13L, PPP2CA, PRDM9, PRKCB, PRKCD, PRKCE, PRKCZ, PRKD1, PRKG1,
PRKRA, PRLR, PRMT1, PRMT6, PRPF18, PRTN3, PRUNE2, PSEN1, PSENEN, PSMB1, PSMD14, PSMD4, PTEN, PTF1A, PTGDR2, PTGIR, PTGS1, PTH1R, PTK2, PTK7, PTPA, PTPN11, PTPN22, PTPN3, PTPN6,
PUF60, PXN, PYCR1, QSOX1, RAB27A, RAB5A, RAC1, RAD23B, RAD51, RAD51AP1, RAD51AP2, RAD51B, RAD51D, RAP1GDS1, RARA, RB1, RBBP8, RBCK1, RBM15B, RBM20, RBM38, RBM39, RBM6, RBPJ, RBPJL,
RBPMS2, RCAN1, RECQL5, REG3A, REN, REPS2, RFX5, RHO, RHOA, RHOD, RIGI, RN7SK, RNASE3, RNASEL, RND1, RNF4, RNF7, ROBO4, ROCK2, ROR2, RPS6KB1, RTN1, RUNX1, RUNX1T1, RUNX3,
RYR3, S100A4, S100B, SAA1, SACM1L, SAMHD1, SCARB1, SCARB2, SCN5A, SCNN1B, SCNN1G, SCO1, SDC1, SEC24C, SEC24D, SELE, SELENON, SEM1, SERBP1, SERPINB2, SERPINB7, SERPINE1, SETD7, SF1, SGTA,
SH3KBP1, SIAH2, SKAP1, SKIL, SKP1, SLC11A2, SLC13A3, SLC26A5, SLC28A3, SLC2A1, SLC2A11, SLC2A4, SLC2A8, SLC30A5, SLC30A8, SLC46A1, SLC4A1, SLC4A4, SLC5A2, SLC6A2, SLC9A1, SLF1, SLU7, SMAD2, SMAD3,
SMAD4, SMAD7, SMARCA4, SMC5, SMC6, SMG6, SMN1, SMN2, SMURF1, SMURF2, SNAP25, SNCG, SNU13, SNX17, SOCS2, SOCS3, SOD2, SORT1, SOS1, SOST, SOX2, SPARC, SPEG, SPP1, SQSTM1,
SRA1, SRC, SREBF2, SRGAP3, SRPK2, SRSF2, SSB, SST, ST14, STAB2, STAT1, STAT2, STAT6, STBD1, STC1, STIM1, STK24, STK38L, STOM, STUB1, STX6, SUMO1, SUMO2, SUPT5H, SVIP,
SYK, SYNE2, SYVN1, TAF4, TAFAZZIN, TAP1, TAP2, TAPBP, TARDBP, TBK1, TBXA2R, TCF12, TCF3, TCF7L2, TEK, TERF1, TERF2IP, TERT, TFAP4, TFDP1, TFEB, TGFB1, TGFB3, TGM3, TH,
THBS1, THRB, TIAL1, TICAM2, TJP1, TJP2, TK1, TLE1, TLL1, TLN1, TLR2, TLR4, TLR7, TLR8, TLR9, TLX1, TM7SF2, TNFRSF11A, TNFRSF13C, TNFSF13B, TNFSF18, TNKS, TNPO1, TNRC6C, TOMM70,
TOR1A, TOR1AIP1, TP53, TP53BP1, TP53BP2, TP53I3, TP63, TP73, TRA, TRA2B, TRAF3, TRAF4, TRAF6, TRB, TREML1, TRIM21, TRIM25, TRIM27, TRIM33, TRIM39-RPP21, TRIM5, TRIM63, TRIM8, TRPA1, TRPM2,
TRPM6, TRPM8, TRUB1, TSG101, TSHB, TSN, TTR, TXNRD1, TYK2, TYMS, U2AF2, UBD, UBE3A, UGT1A1, UGT1A10, UIMC1, UNC13B, UNC13D, UNC93B1, USF1, USF2, USH1G, USP15, USP8, VAMP7,
VANGL1, VAPB, VCP, VDR, VHL, VIM, VIPR1, VKORC1, VPS29, VPS51, VSNL1, WAPL, WDR5, WDR62, WIF1, WIPF1, WNK4, WNT1, WWC1, WWP1, WWTR1, XIRP1, XIRP2, XPA, XPC,
YAP1, YARS1, YWHAE, YY1, ZAP70, ZCRB1, ZDHHC17, ZDHHC5, ZDHHC6, ZDHHC8, ZFP36, ZIC1, ZNF217, ZNF652
